Organism: Homo sapiens
Source: ChEA3, Enrichr query co-occurrence library
Content: the 300 genes that most often appear with the factor in gene lists submitted for enrichment analysis

Co-occurring genes (299):
EGR1, TNFAIP3, PRDM1, FOS, IRF8, BHLHE40, AURKB, ICAM1, CTSS, CD74, CXCL10, CDKN1A, IL1B, TNFRSF1B, ITGB2, CD83, NCOA3, RAC2, LAPTM5, ETS1, PXDN, IKZF1, CD44, JUNB, C3,
PRKCB, ITGAL, FYB1, TRAF3, PTPRC, NFKBIZ, PLPPR3, EGR2, PLEK, PLAUR, CYTH4, IL10RA, BIRC3, TOX4, IRF1, IER3, CIITA, SOCS3, ATF3, CXCR4, DUSP12, CORO1A, JUN, HMOX1, PTGS2,
PTP4A3, SELPLG, IL21R, HOOK2, SMIM29, SPI1, SERPINE1, BCL3, DOCK2, CCL5, TLR2, PIK3CD, HCK, IL7R, BCL6, THBS1, IRF7, TRAF1, CSF1R, ZFP36L1, MEF2C, PTPN6, CD37, CEBPB, SEPSECS,
MYO1F, INPP5D, CYBB, KLF4, LY86, CD14, PKN1, MAFB, MYC, HCLS1, DUSP6, TGFBI, ITGA4, MPEG1, NCF4, CD48, CTSC, ABCA1, IFIT3, CD53, FGD2, RUNX1, CD86, CCL2, TCF7L2,
IRF4, DLEC1, TGM2, DDIT4, NFKBIA, FGR, HOOK3, RUNX3, RELB, SERPINB8, FCER1G, BTG2, LSP1, RIN2, CACNA1A, PLAU, SMAD3, KIF21B, ARHGAP30, CCND2, IL16, SGK1, TINAGL1, RORA, DPYSL2,
PREX1, NCF1, PIK3AP1, STAT1, CD82, CCR7, SRGN, GDF15, FOSB, EBF1, BCL11A, ITM2C, DUSP5, BASP1, ARHGDIB, VIM, CD22, GBP2, FMNL1, LPXN, NFKB2, ALOX5AP, ITGAM, MYO1G, EBI3,
LRIG1, PAX5, ARHGAP45, CD68, LYN, OAS2, ARHGAP25, ADAM19, TNFAIP2, LGALS3, LCP2, FOSL2, ARL4C, GADD45B, VEGFA, CTSH, IRF5, CD79B, TYROBP, CD72, CD52, CXCL2, SYK, SLC7A8, UNC93B1,
AIF1, SELL, ZEB2, SEMA7A, THEMIS2, KLF6, TGFB1, CX3CR1, APOE, MAFF, BACH2, NCKAP1L, NR4A1, LIF, RASSF2, RGS2, JAK3, AHNAK, CMKLR1, PLD4, MAF, RFTN1, NT5E, RIPOR2, ID3,
ADAM8, CELSR1, TNF, ZC3H12A, RASGRP1, CD180, AKNA, CD40, DUSP2, NFATC2, PTPRE, LIMD2, LONP1, CXXC1, BTK, HHAT, MMP9, NCF2, ZFP36, SLC15A3, AMPD3, ADCY7, GAS7, SAMSN1, CD274,
KLF2, KCTD12, FERMT3, APBB1IP, CASP1, ITGB7, PTAFR, SLC2A3, NDRG1, DDR2, AXL, BLNK, LMO2, IL6, CCND1, COTL1, RCSD1, LGALS13, ISG20, LFNG, CSTB, HIVEP3, VAV1, IRAG2, HDAC9,
MX1, IFIT2, NFKB1, COL1A1, LTB, HVCN1, EFNA2, RARA, ATP2A3, PLCG2, IRS2, PMAIP1, IL2RG, CSF2RB, RGS16, BMF, NRP1, SLAMF7, FOXP1, NLRP3, ITGAX, ANXA2, BTG1, CYRIA, NFATC1,
RASGRP2, TXNIP, C3AR1, ARID3A, ST8SIA4, CXCL1, RGS10, EPSTI1, CD84, GATA3, C1QB, PDE2A, NAPSA, MT2A, CEBPD, STAT4, IFITM3, CSF3R, BATF, PDPK1, C1QA, VCAN, CSF1, LEF1

Transcription factor: POU2F2 (POU class 2 homeobox 2)
